Organism: Homo sapiens
Source: Alliance of Genome Resources disease annotations
Evidence codes: IAGP association of genotype and phenotype

Associated genes (1):
- ZC4H2 (zinc finger C4H2-type containing): implicated, IAGP

Disease: female-restricted Wieacker-Wolff syndrome
A syndromic X-linked intellectual disability that has material basis in heterozygous mutation in the ZC4H2 gene on chromosome Xq11.
Identifier: DOID:0061015
Synonyms: WIEACKER-WOLFF SYNDROME, FEMALE-RESTRICTED; WRWFFR
Parent terms: is a syndromic X-linked intellectual disability; is a X-linked dominant disease
